Organism: Caenorhabditis elegans
Source: Gene Ontology annotations
Aspect: cellular component
Evidence codes: IBA biological aspect of ancestor; IEA electronic annotation; IMP mutant phenotype

Genes annotated directly (1):
- dif-1 (Protein dif-1): is active in, IBA | located in, IMP PMID:7774589

Genes annotated directly: located in, IEA (5):
- cox-5B (COX5B-domain-containing protein)
- dct-1 (NIP3 homolog)
- immt-1 (MICOS complex subunit MIC60-1)
- immt-2 (MICOS complex subunit MIC60-2)
- sdhd-1 (Putative succinate dehydrogenase)

Further genes annotated to more specific terms (284):
abtm-1, acdh-12, acds-10, acl-3, acl-6, amx-2, ant-1.1, ant-1.2, ant-1.3, ant-1.4, asb-1, asb-2, asg-1, asg-2, atad-3, atp-1, atp-2, atp-3, atp-4, atp-5, atp-6, B0035.18, bcs-1, blos-1, C14B9.10,
C14C10.1, C16A3.5, C16C10.1, C33F10.12, C34C12.8, C47E12.2, C47G2.3, cchl-1, ced-9, chch-3, cisd-1, clk-1, coa-1, coa-3, coa-5, coa-7, coq-1, coq-2, coq-3, coq-4, coq-5, coq-6, cox-10, cox-11, cox-15,
cox-16, cox-17, cox-18, cox-19, cox-4, cox-5A, cox-6A, cox-6C, cox-7C, cps-6, cpt-1, crls-1, ctc-1, ctc-2, ctc-3, cyc-1, cyc-2.1, cyc-2.2, CYTB, D2023.6, ddl-3, ddp-1, dhod-1, dnj-21, dpy-11,
drp-1, eat-3, ech-1.1, ech-1.2, emre-1, eral-1, F01G4.6, F11C1.1, F11C1.7, F17E5.2, F20D6.11, F25B4.7, F25B5.6, F28D9.4, F30F8.9, F32B4.2, F32D8.5, F42H10.2, F43E2.11, F45G2.8, F45H10.2, F49E10.4, F52C9.3, F54A3.5, F56B3.11,
F56C11.3, F58F12.1, famh-136, fis-1, fis-2, fndc-1, fzo-1, gas-1, gop-3, haf-1, haf-6, hpo-12, hpo-18, hsp-60, hsp-75, hxk-1, hxk-2, hxk-3, immp-1, immp-2, isp-1, K02F3.2, K05C4.7, K11H12.8, K11H3.3,
klp-6, kmo-1, kmo-2, let-721, let-754, letm-1, lgg-1, lpd-5, M05D6.5, mcu-1, mev-1, mff-1, mff-2, micu-1, micu-3, miga-1, miro-1, misc-1, moma-1, mpc-1, mpc-2, mrpl-18, mrpl-4, mrps-16, mrps-2,
mrps-5, mspn-1, mtch-1, mtg-1, mtp-18, mtx-1, mtx-2, ncx-9, ND1, ND2, ND3, ND4, ND5, ND6, ndfl-4, ndua-12, ndua-13, ndua-2, ndua-5, ndua-7, ndua-8, ndub-10, ndub-11, ndub-2, ndub-3,
ndub-5, ndub-7, nduc-2, nduf-2.2, nduf-5, nduf-6, nduv-2, nnt-1, noa-1, nuaf-3, nuo-1, nuo-3, nuo-6, ogdh-1, oxa-1, pde-2, pdr-1, pgam-5, phb-1, phb-2, pifk-1B, prel-1, prel-3, psd-1, R04F11.2,
R04F11.5, R05D3.6, R07B7.10, R07E3.4, R07E4.3, R53.4, rom-5, romo-1, sco-1, scpl-4, sdha-1, sdha-2, sdhb-1, sel-1, sft-1, sfxn-1.1, sfxn-1.2, sfxn-1.3, sfxn-1.4, sfxn-1.5, sfxn-2, sfxn-5, slc-25A10, slc-25A18.1, slc-25A18.2,
slc-25A21, slc-25A26, slc-25A29, slc-25A37, slc-25A46, slc-25A51, slc-30A9, slfl-3, slmp-1, spd-3, spg-7, sphk-1, suox-1, T02H6.11, T05F1.8, T09F3.2, T10F2.2, T18D3.9, T20B12.7, T20D3.14, T20D3.6, T27E9.2, timm-17B.1, timm-17B.2, timm-23,
tin-10, tin-13, tin-44, tin-9.1, tin-9.2, tomm-20, tomm-22, tomm-40, tomm-7, tomm-70, tspo-1, ucp-4, ucr-11, vdac-1, vps-13A, vps-13D, W04C9.2, W09G3.7, Y111B2A.2, Y37B11A.3, Y39B6A.34, Y47C4A.1, Y53F4B.14, Y56A3A.22, Y67A10A.7,
Y69A2AR.18, Y71F9B.2, Y82E9BR.3, Y94A7B.11, ymel-1, ZC262.5, ZK1236.1, ZK616.2, ZK616.3

GO term: mitochondrial envelope
The double lipid bilayer enclosing the mitochondrion and separating its contents from the cell cytoplasm; includes the intermembrane space.
Identifier: GO:0005740
Parent terms: is a organelle envelope; part of mitochondrion
Child terms with annotated genes: mitochondrial permeability transition pore complex (7); mitochondrial intermembrane space (28); mitochondrial membrane (271)
